Organism: Mus musculus
Source: CellMarker 2.0
Tissue: Lymphoid tissue
Condition: Breast Cancer

Marker genes (8):
- Blnk (B cell linker): experiment (PMID 33117603)
- Cd19 (CD19 antigen): experiment (PMID 33117603)
- Cd22 (CD22 antigen): experiment (PMID 33117603)
- Cd24a (CD24a antigen): experiment (PMID 33117603)
- Cd72 (CD72 antigen): experiment (PMID 33117603)
- Cd79a (CD79A antigen (immunoglobulin-associated alpha)): experiment (PMID 33117603)
- Cd79b (CD79B antigen): experiment (PMID 33117603)
- Ms4a1 (membrane-spanning 4-domains, subfamily A, member 1): experiment (PMID 33117603)

Cell type: B cell, Lymphoid tissue, Breast Cancer
Cell Ontology: CL:0000236
Papers: Single-cell analysis reveals immune modulation and metabolic switch in tumor-draining lymph nodes. Oncoimmunology 2020 (PMID 33117603)
